# PD230159

Organism: Homo sapiens
Source: Probes & Drugs

Targets (4):
- CYP2D6 (cytochrome P450 family 2 subfamily D member 6 (gene/pseudogene)): biochemical pActivity 6.7
- CYP2C9 (cytochrome P450 family 2 subfamily C member 9): biochemical pActivity 5.0
- CYP2C19 (cytochrome P450 family 2 subfamily C member 19): biochemical pActivity 8.25
- CYP3A4 (cytochrome P450 family 3 subfamily A member 4): biochemical pActivity 5.65
